cytoplasmic side of trans-Golgi network transport vesicle membrane
Canis lupus familiaris, Gene Ontology annotations

The leaflet of the trans-Golgi network transport vesicle membrane that faces the cytoplasm, including any protein embedded in, attached to, or peripherally associated with it.

Identifier: GO:0098541
Synonyms: external side of trans-Golgi network transport vesicle membrane
Parent terms: is a cytoplasmic side of transport vesicle membrane; part of trans-Golgi network transport vesicle membrane
Aspect: cellular component
Evidence codes: IEA electronic annotation

Genes annotated directly (1):
- AP4B1 (adaptor related protein complex 4 subunit beta 1): located in, IEA
